Shigellosis
Homo sapiens, Enrichr library Rare Diseases AutoRIF ARCHS4 Predictions

Set type: genes associated with a disease
Resource: https://amp.pharm.mssm.edu/geneshot/

Genes (200):
STX11 OASL ADA2 VASP EHBP1L1 SPSB1 METRNL CYBA ARHGEF2 MAP2K3 CTSB STAB1 ARHGEF11 DHX58 HLA-A LACTB C5AR1 HCK LILRB2 AQP9 PLAUR ACOD1 GRINA LGALS9 CYBB
IL1B CTSH FCER1G PARP12 RAPGEF1 PPP1R18 MSC HELZ2 SIRPA CD163 SUSD6 THEMIS2 CREG1 MMP9 GPR132 ARAP1 SOCS1 GAK STK40 LAP3 CCRL2 UNC93B1 SOD2 TMEM127 USP12
ABCD1 CTSS MVP GRAMD1A SLAMF7 ADGRE2 C1QA IFI30 IL15RA TRIM25 CHMP4B OSCAR TNFAIP2 EMILIN2 CSF1R NOD2 CD68 MOB3C RIPK1 NIPAL4 PARP10 PILRA FTH1 CCR1 IL10RA
TYMP OGFR ADORA2A PLEKHM2 SBNO2 PIK3AP1 SH3BP1 ACP5 TCIRG1 LILRB3 AOAH NCF2 RELB MAN2B1 SPHK1 FCGRT C1QC SLC2A6 GNAI2 PFKFB3 SIGLEC1 CTSD PIM3 TICAM1 RNF19B
LILRB1 PLEKHO2 AP5B1 PTPN1 TAP1 NPL RAB20 TGFB1 LAMP1 CD274 GAA IRAK2 IER3 LITAF CAPG RAB35 FERMT3 RHOG SIGLEC9 GPR84 APOBR SLC15A3 TNF STAT5A ACSL1
TRAF1 TMBIM1 TLR2 EHD1 IL1RN NINJ1 GRN CEBPB RPS6KA1 NUCB1 C3AR1 CAPZB TNIP1 RAB5C FTL PIK3R5 SRC TNFRSF1B ARRB2 MAPKAPK2 LILRB4 SECTM1 EFHD2 CHST11 BCL3
TOM1 PLEKHO1 KCNQ1 CD14 MGAT1 RAB7B IL27 CD4 TNFRSF14 NFKB1 HLA-DRB1 CTSA NFKBIE CXCL3 SLC43A2 LILRB5 PRKCD CXCL16 STXBP2 FLVCR2 TLR8 ANXA11 MMP19 SOCS3 ZC3H12A
CD40 MPEG1 LYN LAPTM5 ELL IRF5 TRIP10 ICAM1 IFNGR2 STAT6 GBP2 AMPD3 NPC2 CCR5 TPP1 CTSZ CASP5 SPI1 TYROBP NFKB2 ELF4 ITGAX SQOR PSAP MYO9B
